viral infectious disease
Homo sapiens, Harmonizome dataset DISEASES Experimental Gene-Disease Association Evidence Scores

A disease by infectious agent that results_in infection, has_material_basis_in Viruses. (Human Disease Ontology, DOID_934)

Set type: disease
Association: gene-disease associations by integrating evidence from experimental studies
Measurement: genetic association by data aggregation from genome-wide association and other genetic association studies

Genes (101):
- HLA-C (major histocompatibility complex, class I, C)
- MICA (MHC class I polypeptide-related sequence A)
- IFNL3 (interferon lambda 3)
- ITPA (inosine triphosphatase)
- DDRGK1 (DDRGK domain containing 1)
- HLA-DPB1 (major histocompatibility complex, class II, DP beta 1)
- CFB (complement factor B)
- HLA-DQA2 (major histocompatibility complex, class II, DQ alpha 2)
- POU5F1 (POU class 5 homeobox 1)
- DEPDC5 (DEP domain containing 5, GATOR1 subcomplex subunit)
- HLA-DPA1 (major histocompatibility complex, class II, DP alpha 1)
- MICB (MHC class I polypeptide-related sequence B)
- PLCE1 (phospholipase C epsilon 1)
- PARD3B (par-3 family cell polarity regulator beta)
- C6orf15 (chromosome 6 open reading frame 15)
- HLA-DPB2 (major histocompatibility complex, class II, DP beta 2 (pseudogene))
- HLA-J (major histocompatibility complex, class I, J (pseudogene))
- GRIN2A (glutamate ionotropic receptor NMDA type subunit 2A)
- RYR3 (ryanodine receptor 3)
- SASH1 (SAM and SH3 domain containing 1)
- HCRTR2 (hypocretin receptor 2)
- USP26 (ubiquitin specific peptidase 26)
- GRM5 (glutamate metabotropic receptor 5)
- POLR1H (RNA polymerase I subunit H)
- NBEA (neurobeachin)
- NPS (neuropeptide S)
- TSRM
- UGT1A3 (UDP glucuronosyltransferase family 1 member A3)
- PRMT6 (protein arginine methyltransferase 6)
- DGKI (diacylglycerol kinase iota)
- BICRA (BRD4 interacting chromatin remodeling complex associated protein)
- RP1 (RP1 axonemal microtubule associated)
- GRM8 (glutamate metabotropic receptor 8)
- EPHA5 (EPH receptor A5)
- OLFM1 (olfactomedin 1)
- WDR59 (WD repeat domain 59)
- MCM8 (minichromosome maintenance 8 homologous recombination repair factor)
- PRKAB2 (protein kinase AMP-activated non-catalytic subunit beta 2)
- CYP7B1 (cytochrome P450 family 7 subfamily B member 1)
- SNHG32 (small nucleolar RNA host gene 32)
- EFCAB14 (EF-hand calcium binding domain 14)
- H3C10 (H3 clustered histone 10)
- DRGX (dorsal root ganglia homeobox)
- MAST4 (microtubule associated serine/threonine kinase family member 4)
- ADAM18 (ADAM metallopeptidase domain 18)
- NEDD9 (neural precursor cell expressed, developmentally down-regulated 9)
- WDR27 (WD repeat domain 27)
- SLC22A3 (solute carrier family 22 member 3)
- RFPL1 (ret finger protein like 1)
- EYS (EGF-like photoreceptor maintenance factor)
- KCNMB3P1 (KCNMB3 pseudogene 1)
- SCG2 (secretogranin II)
- AOAH (acyloxyacyl hydrolase)
- HLA-B (major histocompatibility complex, class I, B)
- ARHGEF10L (Rho guanine nucleotide exchange factor 10 like)
- TNXB (tenascin XB)
- STT3B (STT3 oligosaccharyltransferase complex catalytic subunit B)
- PABPC1 (poly(A) binding protein cytoplasmic 1)
- EVI5L (ecotropic viral integration site 5 like)
- RXRG (retinoid X receptor gamma)
- CMTM8 (CKLF like MARVEL transmembrane domain containing 8)
- GABRG1 (gamma-aminobutyric acid type A receptor subunit gamma1)
- DYRK1A (dual specificity tyrosine phosphorylation regulated kinase 1A)
- MUC21 (mucin 21, cell surface associated)
- CCR5 (C-C motif chemokine receptor 5)
- GPC5 (glypican 5)
- NAV2 (neuron navigator 2)
- HSP90AA4P (heat shock protein 90 alpha family class A member 4, pseudogene)
- MAD2L1 (mitotic arrest deficient 2 like 1)
- DNAJC5B (DnaJ heat shock protein family (Hsp40) member C5 beta)
- ZFP90 (ZFP90 zinc finger protein)
- AK9 (adenylate kinase 9)
- HMGXB3 (HMG-box containing 3)
- TMEM182 (transmembrane protein 182)
- PSORS1C1 (psoriasis susceptibility 1 candidate 1)
- DNASE2B (deoxyribonuclease 2 beta)
- ST8SIA3 (ST8 alpha-N-acetyl-neuraminide alpha-2,8-sialyltransferase 3)
- ZDHHC19 (zDHHC palmitoyltransferase 19)
- FAM174B (family with sequence similarity 174 member B)
- TGFBRAP1 (transforming growth factor beta receptor associated protein 1)
- GLRX3 (glutaredoxin 3)
- EPHA7 (EPH receptor A7)
- SLCO5A1 (solute carrier organic anion transporter family member 5A1)
- ANXA1 (annexin A1)
- NRG3 (neuregulin 3)
- BUD13 (BUD13 spliceosome associated protein)
- ZNF385D (zinc finger protein 385D)
- GPR156 (G protein-coupled receptor 156)
- IL32 (interleukin 32)
- CWH43 (cell wall biogenesis 43 C-terminal homolog)
- PC (pyruvate carboxylase)
- RPS6KA2 (ribosomal protein S6 kinase A2)
- TBC1D32 (TBC1 domain family member 32)
- DAB1 (DAB adaptor protein 1)
- PPP3CC (protein phosphatase 3 catalytic subunit gamma)
- CCRL2 (C-C motif chemokine receptor like 2)
- SORBS3 (sorbin and SH3 domain containing 3)
- RUNX1 (RUNX family transcription factor 1)
- C1orf174 (chromosome 1 open reading frame 174)
- PRKG2 (protein kinase cGMP-dependent 2)
- GALNT14 (polypeptide N-acetylgalactosaminyltransferase 14)
